# axon extension involved in regeneration

Organism: Mus musculus
Source: Gene Ontology annotations
Aspect: biological process
Evidence codes: IMP mutant phenotype

Long distance growth of a single axon process involved in regeneration of the neuron.

Genes annotated directly (1):
- Lamb2 (laminin, beta 2): acts upstream of or within, IMP (occurs in motor neuron; occurs in skeletal musculature) PMID:9396756

Identifier: GO:0048677
Parent terms: is a axon extension; is a sprouting of injured axon
